Drugs and their targets in the Therapeutic Target Database (DSigDB)
Organism: Homo sapiens

CHEMBL475540: inhibitor of MMP9, MMP13, MMP8
CHEMBL378740: inhibitor of MMP9, MMP2
CHEMBL388879: inhibitor of MMP9, MMP2
CHEMBL176517: inhibitor of MMP9, MMP2
BRN 0297956: inhibitor of MMP9, MMP2
CHEMBL175282: inhibitor of MMP9, MMP2
CHEMBL244883: inhibitor of MMP9, MMP2
AGN-PC-0BEOT8: inhibitor of MMP9, MMP2
CHEMBL402990: inhibitor of MMP9, MMP2, ADAM17
CHEMBL252674: inhibitor of MMP9, MMP2, ADAM17
CHEMBL201298: inhibitor of MMP9, MMP2, MMP12
PGE 530742: multitarget of MMP9, MMP2, MMP3; inhibitor of MMP9, MMP2, MMP3; drug s of MMP9, MMP2, MMP3
CHEMBL367524: inhibitor of MMP9, MMP2, MMP3
folate gamma-hydroxamic acid: inhibitor of MMP9, MMP2, MMP7
CHEMBL16520: inhibitor of MMP9, MMP3, MMP1
CHEMBL496717: inhibitor of MMP9, MMP7, MMP21
sulfacetamide: inhibitor of MPI; drug s of MPI
sulfoxone: inhibitor of MPI; drug s of MPI
I.C. 56: inhibitor of MPI; drug s of MPI
AVATROMBOPAG: agonist of MPL; drug s of MPL
Eltrombopag: agonist of MPL; drug s of MPL
Revolade/Promacta: agonist of MPL; drug s of MPL
Totrombopag: agonist of MPL; drug s of MPL
157341-41-8: inhibitor of MPO, ELANE; drug s of MPO
CHEMBL99516: drug s of MS4A1
Rituxan Immunology: drug s of MS4A1
Bevacizumab+Rituximab: multitarget of MS4A1; drug s of MS4A1
5'-methylthiotubercidin: inhibitor of MTAP
MeSAdo: inhibitor of MTAP
Formycin: inhibitor of MTAP
Agomelatine: agonist of MTNR1A; drug s of MTNR1A
Melatonin: inhibitor of NQO2; drug s of MTNR1A
CHEMBL320810: inhibitor of MTNR1A
Tasimelteon: agonist of MTNR1A; drug s of MTNR1A
N-Acetyl-5-hydroxytryptamine: inhibitor of MTNR1A
UNII-3ZX95B1ZWK: agonist of MTNR1A; drug s of MTNR1A
CHEMBL1092400: inhibitor of MTNR1A, MTNR1B
5-Methoxycarbonylamino-N-acetyltryptamine: inhibitor of MTNR1A, MTNR1B
CHEMBL189414: inhibitor of MTNR1A, MTNR1B
CHEMBL206472: inhibitor of MTNR1A, MTNR1B
